syndromic X-linked intellectual disorder Lujan-Fryns-type
Mus musculus, Alliance of Genome Resources disease annotations

A syndromic X-linked intellectual disability that is characterized by a tall, marfanoid stature, distinct facial dysmorphism and behavioral problems and that has material basis in hemizygous mutation in the MED12 gene on chromosome Xq13. Opitz-Kaveggia syndrome is an allelic disorder with an overlapping phenotype.

Identifier: DOID:0080985
Synonyms: Lujan-Fryns syndrome; Lujan syndrome; Marfanoid habitus, mild general hypotonia, hypernasal voice, normal testicular size, and distinct craniofacial anomalies; MRXSLF; syndromic X-linked intellectual developmental disorder, Lujan-Fryns type; X-Linked Intellectual Deficit with Marfanoid Habitus
Parent terms: is a syndromic X-linked intellectual disability; is a X-linked recessive disease; is a Marfan syndrome; is a Craniofacial Abnormalities
Evidence codes: IEA electronic annotation

Associated genes (1):
- Med12 (mediator complex subunit 12): implicated via orthology, IEA based on MED12 (Hsa)
